Gene list: MP_ABNORMAL_MULLERIAN_DUCT_TOPOLOGY
Species: Mus musculus
Database: MSigDB 2026.2.Mm, Mammalian Phenotype Ontology
Description: aberrant position of the transient embryonic drainage tubes of the embryonic kidney (mesonephric tubules) that empty into the cloaca and in the female develop into the oviducts, uterus, and vagina
Exact source: MP:0013852

Members (14):
- Adamts3 (ADAM metallopeptidase with thrombospondin type 1 motif 3)
- Adcy9 (adenylate cyclase 9)
- Auts2 (autism susceptibility candidate 2)
- Brd2 (bromodomain containing 2)
- Cbx6 (chromobox 6)
- Cpt2 (carnitine palmitoyltransferase 2)
- Crim1 (cysteine rich transmembrane BMP regulator 1)
- Ehbp1l1 (EH domain binding protein 1-like 1)
- Flvcr2 (feline leukemia virus subgroup C cellular receptor 2)
- Gas2l2 (growth arrest-specific 2 like 2)
- Lhfpl2 (lipoma HMGIC fusion partner-like 2)
- Rpgrip1l (Rpgrip1-like)
- Sh3pxd2a (SH3 and PX domains 2A)
- Zmynd11 (zinc finger, MYND domain containing 11)
